Organism: Homo sapiens
Source: Probes & Drugs

Targets (4):
- AMPC: biochemical pActivity 4.55
- HPGD (15-hydroxyprostaglandin dehydrogenase): biochemical pActivity 4.45
- KDM4E (lysine demethylase 4E): biochemical pActivity 4.6
- RORC (RAR related orphan receptor C): biochemical pActivity 4.45

Compound: WAY-641916
